Relations of Homo sapiens DACT3 in MSigDB transcription factor motif sets, through Pathway Commons

DACT3 has its expression controlled by CUX1; MYOG; SRF; VDR; ZIC2.